INO4 (Ino4p)
Saccharomyces cerevisiae, TFLink, small-scale evidence

Targets (36):
- ACC1 (acetyl-CoA carboxylase ACC1): array technology/partial DNA sequence identification by hybridization,chromatin immunoprecipitation array,chromatin immunoprecipitation assay,full identification by RNA sequencing,northern blot [GTRD,Yeastract]; PMID 12399584, 24456840, 26245832, 15343339, 30073202, 16709784 and 4 more
- ACS2 (acetate--CoA ligase ACS2): tag visualisation by enzyme assay [Yeastract]; PMID 24170807, 9326360
- ARG4 (argininosuccinate lyase ARG4): array technology/partial DNA sequence identification by hybridization,chromatin immunoprecipitation assay,full identification by RNA sequencing,tag visualisation by enzyme assay [Yeastract]; PMID 24456840, 26245832, 30073202, 16034810, 24170807
- CHO1 (CDP-diacylglycerol-serine O-phosphatidyltransferase): array technology/partial DNA sequence identification by hybridization,chromatin immunoprecipitation array,chromatin immunoprecipitation assay,full identification by RNA sequencing,northern blot [Yeastract]; PMID 17224918, 12399584, 24456840, 26245832, 15343339, 30073202 and 3 more
- CIT2 (citrate (Si)-synthase CIT2): array technology/partial DNA sequence identification by hybridization,tag visualisation by enzyme assay [Yeastract]; PMID 24170807, 20162531, 24456840
- CKI1 (bifunctional choline kinase/ethanolamine kinase CKI1): array technology/partial DNA sequence identification by hybridization,chromatin immunoprecipitation array,chromatin immunoprecipitation assay,tag visualisation by enzyme assay [Yeastract]; PMID 17224918, 24456840, 26245832, 30073202, 16709784, 24170807 and 1 more
- CRD1 (cardiolipin synthase): electrophoretic mobility shift assay [Yeastract]; PMID 16544270, 24170807
- DPP1 (bifunctional diacylglycerol diphosphate phosphatase/phosphatidate phosphatase): chromatin immunoprecipitation array,tag visualisation by enzyme assay [Yeastract]; PMID 11016943, 24170807, 16709784
- EKI1 (bifunctional choline kinase/ethanolamine kinase EKI1): chromatin immunoprecipitation array,chromatin immunoprecipitation assay,tag visualisation by enzyme assay [Yeastract]; PMID 17224918, 12399584, 26245832, 15343339, 15201274, 16709784 and 2 more
- ERG20 (bifunctional (2E,6E)-farnesyl diphosphate synthase/dimethylallyltranstransferase): chromatin immunoprecipitation array,chromatin immunoprecipitation assay,tag visualisation by enzyme assay [Yeastract]; PMID 17224918, 26245832, 15343339, 30073202, 16709784, 16034810 and 1 more
- ERG9 (bifunctional farnesyl-diphosphate farnesyltransferase/squalene synthase): tag visualisation by enzyme assay [Yeastract]; PMID 10209263, 24170807
- FAR8 (Far8p): chromatin immunoprecipitation array,chromatin immunoprecipitation assay,tag visualisation by enzyme assay [Yeastract]; PMID 17224918, 26245832, 30073202, 16709784, 16034810, 24170807
- FAS1 (tetrafunctional fatty acid synthase subunit FAS1): array technology/partial DNA sequence identification by hybridization,chromatin immunoprecipitation array,chromatin immunoprecipitation assay,full identification by RNA sequencing,northern blot,tag visualisation by enzyme assay [GTRD,Yeastract]; PMID 1461729, 12399584, 17224918, 24456840, 26245832, 15343339 and 7 more
- FAS2 (trifunctional fatty acid synthase subunit FAS2): array technology/partial DNA sequence identification by hybridization,chromatin immunoprecipitation array,chromatin immunoprecipitation assay,full identification by RNA sequencing,northern blot,tag visualisation by enzyme assay [GTRD,Yeastract]; PMID 1461729, 12399584, 17224918, 24456840, 26245832, 15343339 and 6 more
- FLO11 (Flo11p): array technology/partial DNA sequence identification by hybridization,northern blot [Yeastract]; PMID 24170807, 16896211, 24456840
- GIT1 (Git1p): array technology/partial DNA sequence identification by hybridization,chromatin immunoprecipitation array,chromatin immunoprecipitation assay,tag visualisation by enzyme assay [Yeastract]; PMID 15145930, 12399584, 26245832, 12871953, 30073202, 16709784 and 1 more
- GPD2 (glycerol-3-phosphate dehydrogenase (NAD(+)) GPD2): chromatin immunoprecipitation assay,tag visualisation by enzyme assay [Yeastract]; PMID 24170807, 16034810, 30073202
- GUT1 (glycerol kinase): chromatin immunoprecipitation assay,tag visualisation by enzyme assay [Yeastract]; PMID 24170807, 30073202, 10536147
- INO1 (inositol-3-phosphate synthase INO1): array technology/partial DNA sequence identification by hybridization,chromatin immunoprecipitation array,chromatin immunoprecipitation assay,full identification by RNA sequencing,northern blot,quantitative reverse transcription pcr,tag visualisation by enzyme assay,western blot [Yeastract]; PMID 17224918, 12399584, 24456840, 26245832, 30073202, 16709784 and 7 more
- INO2 (Ino2p): array technology/partial DNA sequence identification by hybridization,chromatin immunoprecipitation array,chromatin immunoprecipitation assay,northern blot [Yeastract]; PMID 24456840, 26245832, 30073202, 16709784, 24170807, 11251853
- INO4 (Ino4p): array technology/partial DNA sequence identification by hybridization,chromatin immunoprecipitation array,chromatin immunoprecipitation assay,tag visualisation by enzyme assay [Yeastract]; PMID 1461729, 17224918, 26245832, 20385592, 30073202, 16709784 and 1 more
- ITR1 (myo-inositol transporter ITR1): array technology/partial DNA sequence identification by hybridization,chromatin immunoprecipitation array,chromatin immunoprecipitation assay,full identification by RNA sequencing,northern blot [GTRD,Yeastract]; PMID 17224918, 12399584, 24456840, 26245832, 15343339, 30073202 and 4 more
- OLE1 (stearoyl-CoA 9-desaturase): chromatin immunoprecipitation assay,tag visualisation by enzyme assay [Yeastract]; PMID 24170807, 16034810, 30073202
- OPI1 (transcriptional regulator OPI1): array technology/partial DNA sequence identification by hybridization,chromatin immunoprecipitation array,chromatin immunoprecipitation assay,tag visualisation by enzyme assay [Yeastract]; PMID 24456840, 30073202, 16709784, 24170807, 10407264
- ORM2 (sphingolipid homeostasis protein ORM2): western blot [Yeastract]; PMID 23737533, 24170807
- PAH1 (phosphatidate phosphatase PAH1): tag visualisation by enzyme assay [Yeastract]; PMID 24170807, 24196957
- PGS1 (CDP-diacylglycerol--glycerol-3-phosphate 3-phosphatidyltransferase): array technology/partial DNA sequence identification by hybridization,chromatin immunoprecipitation array,chromatin immunoprecipitation assay,tag visualisation by enzyme assay [Yeastract]; PMID 9799363, 20385592, 30073202, 16709784, 24170807, 9565583
- PIS1 (CDP-diacylglycerol--inositol 3-phosphatidyltransferase): chromatin immunoprecipitation array,tag visualisation by enzyme assay [Yeastract]; PMID 19019152, 24170807, 16709784
- RSF1 (Rsf1p): array technology/partial DNA sequence identification by hybridization,chromatin immunoprecipitation array,chromatin immunoprecipitation assay,tag visualisation by enzyme assay [Yeastract]; PMID 17224918, 24456840, 26245832, 30073202, 16709784, 16034810 and 1 more
- RTG3 (Rtg3p): tag visualisation by enzyme assay [Yeastract]; PMID 20162531, 24170807
- SNA3 (Sna3p): chromatin immunoprecipitation array,reverse transcription pcr [Yeastract]; PMID 23174187, 24170807, 16709784
- TDH2 (glyceraldehyde-3-phosphate dehydrogenase (phosphorylating) TDH2): chromatin immunoprecipitation assay,tag visualisation by enzyme assay [Yeastract]; PMID 24170807, 16034810, 30073202
- URA7 (CTP synthase URA7): tag visualisation by enzyme assay [Yeastract]; PMID 16034810, 24170807
- URA8 (CTP synthase URA8): array technology/partial DNA sequence identification by hybridization,chromatin immunoprecipitation array,chromatin immunoprecipitation assay,tag visualisation by enzyme assay [Yeastract]; PMID 24456840, 26245832, 16709784, 16034810, 24170807
- VHT1 (Vht1p): tag visualisation by enzyme assay [Yeastract]; PMID 16034810, 24170807
- YCK2 (serine/threonine protein kinase YCK2): array technology/partial DNA sequence identification by hybridization,chromatin immunoprecipitation array,chromatin immunoprecipitation assay,tag visualisation by enzyme assay [Yeastract]; PMID 17224918, 24456840, 26245832, 30073202, 16709784, 24170807 and 1 more
